# KQ759519.1

Organism: Gallus gallus
Source: miEAA, miRBase Chromosomes precursor

microRNAs (1):
gga-mir-7482-6
